Set: Disorders of function of stomach
Species: Homo sapiens
Database: Enrichr library PheWeb 2019
Set type: genes mapped to variants associated with a trait
Resource: http://pheweb.sph.umich.edu/

Genes (22):
RHOJ, OPRM1, PLG, XYLT1, PPP2R5E, IPCEF1, EEPD1, DLGAP2, SPMIP3, KDM8, GPR63, WWOX, SLC6A15, SRGAP2, BUD13, C18orf63, NTMT1, CD99L2, IPO11, CRYL1, EPB41L4B, PAQR8
